positive regulation of glial cell migration
Gallus gallus, Gene Ontology annotations

Any process that activates or increases the frequency, rate or extent of glial cell migration.

Identifier: GO:1903977
Synonyms: positive regulation of glia cell migration; up regulation of glia cell migration; up regulation of glial cell migration; up-regulation of glia cell migration; up-regulation of glial cell migration; upregulation of glia cell migration
Parent terms: is a positive regulation of cell migration; is a regulation of glial cell migration
Regulates: positively regulates glial cell migration
Child terms with annotated genes: positive regulation of microglial cell migration (1)
Aspect: biological process
Evidence codes: IEA electronic annotation

Genes annotated directly (1):
- CRKL (CRK like proto-oncogene, adaptor protein): involved in, IEA

Further genes annotated to more specific terms (1):
- TREM2 (triggering receptor expressed on myeloid cells 2)
